GO term: L-histidine transmembrane transporter activity
Species: Candida tropicalis MYA-3404
Database: Gene Ontology annotations
Description: Enables the transfer of L-histidine from one side of a membrane to the other. L-histidine is 2-amino-3-(1H-imidazol-4-yl)propanoic acid.
Identifier: GO:0005290
Parent terms: is a aromatic amino acid transmembrane transporter activity; is a basic amino acid transmembrane transporter activity; is a L-amino acid transmembrane transporter activity; is a azole transmembrane transporter activity
Aspect: molecular function
Evidence codes: IEA electronic annotation

Genes annotated directly (1):
- CAN1 (Can1p): enables, IEA
